Organism: Homo sapiens
Source: Harmonizome dataset NURSA Protein-Protein Interactions
Set type: interacting protein
Association: protein-protein associations by co-occurrence of proteins in complexes recovered using IP-MS
Measurement: protein complex by immuno-precipitation followed by mass spectrometry

Genes (4):
- USF3 (upstream transcription factor family member 3)
- CTBP2 (C-terminal binding protein 2)
- EXOC8 (exocyst complex component 8)
- THEMIS (thymocyte selection associated)

Gene set: LTBP2
latent transforming growth factor beta binding protein 2. The protein encoded by this gene belongs to the family of latent transforming growth factor (TGF)-beta binding proteins (LTBP), which are extracellular matrix proteins with multi-domain structure. This protein is the largest member of the LTBP family possessing unique regions and with most similarity to the fibrillins. It has thus been suggested that it may have multiple functions: as a member of the TGF-beta latent complex, as a structural component of microfibrils, and a role in cell adhesion. [provided by RefSeq, Jul 2008] (NCBI Entrez Gene Database, 4053)
Link: http://www.ncbi.nlm.nih.gov/gene/4053
